Dryopsophus citropa: curated Gene Ontology annotations
Source: UniProt-GOA
Evidence codes: EXP inferred from experiment

extracellular region (cellular component, GO:0005576)
- P81835 (Citropin-1.1): located in, EXP PMID:10504394
